Gene set: hsa-miR-889
Species: Homo sapiens
Database: Harmonizome dataset TargetScan Predicted Conserved microRNA Targets
Description: microRNA 889. microRNAs (miRNAs) are short (20-24 nt) non-coding RNAs that are involved in post-transcriptional regulation of gene expression in multicellular organisms by affecting both the stability and translation of mRNAs. miRNAs are transcribed by RNA polymerase II as part of capped and polyadenylated primary transcripts (pri-miRNAs) that can be either protein-coding or non-coding. The primary transcript is cleaved by the Drosha ribonuclease III enzyme to produce an approximately 70-nt stem-loop precursor miRNA (pre-miRNA), which is further cleaved by the cytoplasmic Dicer ribonuclease to generate the mature miRNA and antisense miRNA star (miRNA*) products. The mature miRNA is incorporated into a RNA-induced silencing complex (RISC), which recognizes target mRNAs through imperfect base pairing with the miRNA and most commonly results in translational inhibition or destabilization of the target mRNA. The RefSeq represents the predicted microRNA stem-loop. [provided by RefSeq, Sep 2009] (NCBI Entrez Gene Database, 100126345)
Link: http://www.targetscan.org/cgi-bin/targetscan/vert_70/targetscan.cgi?mirg=hsa-miR-889
Set type: microRNA
Association: target gene-microRNA associations predicted using conserved miRNA seed sequences
Measurement: association by computational motif search

Genes (505):
NUP188, SEPTIN2, ADGRG1, DUSP12, DENND2A, COL2A1, RAB9A, MEX3C, FGFR2, SLC39A9, IRF2BPL, BRD7, KCTD5, ACTN1, PCSK1, MCMBP, TNFSF12, FLII, VPS25, FAM219A, LRCH1, THAP2, THUMPD2, CFAP58, RTL6,
NATD1, SDE2, PPP4R3B, TBL1XR1, DENND5B, TBC1D8B, DNAJB6, IDH1, CXCL8, CSF2RB, CDH6, SRP68, UPRT, IRAK3, CSE1L, DDX3Y, HOXC6, VEGFA, AMACR, CNTN4, RCE1, WDR43, FBXW11, CATSPERT, TBL1X,
TLK2, UCHL5, USP15, PDE6D, PLCL1, RBM27, WSB1, RIPK4, SKAP2, UBE2O, OSBPL10, HP1BP3, PTPRB, DDX3X, BDNF, ZC3H12C, PWWP3B, RTL3, MSANTD1, NEUROD4, TMEM220, SLC24A4, KHDRBS2, ATP2B4, CNKSR3,
MTF2, GCOM1, CITED2, INSM1, CAPRIN1, NEGR1, ZNF644, MYCN, STXBP6, TBX15, HIF1A, OSBPL3, RC3H1, CORO1C, HS6ST3, TMEM39A, TLE5, TFG, NRSN1, GRK3, BCAR3, NAV2, KICS2, GPHN, SMAD5,
ACTRT3, SCRT2, ZNF654, PGLS, GFM1, TMX3, PAPPA, EDIL3, EIF3J, CUX2, AFF3, MYO5A, REPS2, CCNT2, YPEL1, SIK3, CPSF6, COG6, FLVCR2, TBX18, CLDN22, WNT7A, PRRG1, ASPH, JPH4,
TRAPPC13, ZIC1, GLCCI1, TMTC1, CLCN2, SPRY1, MAP3K21, CHRDL2, PPARG, PHOX2B, SGCD, KPNA1, ASF1B, NOTCH2, FBXL16, TRABD2B, RPA1, RGS5, PAFAH2, FANCF, LLGL1, ALX4, HSPA4L, ZBTB38, KCNH3,
DLG2, MINDY2, RUNX2, KDM6B, CSRNP2, EYA4, CLDN18, BNC2, VAX1, MGA, ADPGK, STRN3, FAM53C, QTRT2, NFAT5, FAM193A, SPATA13, ADGRA2, RHOB, DAAM2, TENM2, ZFAND3, CYP26A1, PPIC, CCNYL1,
ERCC6L2, DAB2IP, NEDD1, CYP26B1, APLN, NOS1, INSR, CADM4, CCT4, NSUN7, RBM25, DAPK1, WAC, ABRA, BMPR2, ZMAT1, KLHL12, MGAT3, PAFAH1B1, ADGRG4, CALN1, POU2F1, DBF4, SLC20A2, CDCA3,
CDK5R1, SLCO3A1, NYAP1, RAVER2, LIN7C, LHX1, DND1, CENPQ, UPF1, CDC42SE1, TOB1, PKP2, ZC3H7B, PHACTR4, JOSD1, BRF2, PTBP3, WBP2, CEP63, CPEB2, LRRC4, SPRY2, TLR10, B3GNT9, PPP4R3A,
KIF3A, SLC2A12, NUP160, ARRDC5, KDM4D, DBT, MIDEAS, FOXK1, BTF3L4, SHISA9, RPRD1B, PI4K2B, RNF2, UCP3, CD44, RGMB, MTF1, CALCRL, CDK16, JMJD1C, MAFB, CHD2, DOCK10, ANKRD40, NUP153,
NCKAP1L, BAZ2B, PRDM12, ATXN1, RNF138, ITPRIP, MYLIP, SCAI, EFCAB14, NOLC1, DCP1A, JAG2, ATP5MC3, PBRM1, PCDH18, KAT6A, TOMM22, CBX4, SVEP1, TIA1, PDGFRB, CAMSAP1, AEBP2, FGFRL1, RANBP10,
KIF16B, ZFPM2, ABHD4, ARHGEF40, LRRC19, PRKCE, AHCTF1, ELAVL1, PLEC, MARCHF6, ZEB2, CLTCL1, SP3, AGPAT3, BECN1, CSMD1, SEC11A, PLXND1, GALNT13, TMEM71, HHLA1, AHCYL1, CUL3, ASIC2, AFAP1,
MARCHF3, WNK1, NAPG, SATB2, SETDB2, MLF2, C2CD2, PRKAA1, NFYB, CDC42BPA, KDR, CYBRD1, EP300, CARD19, ESRRG, NAMPT, AGFG1, KMT5A, HAO1, MTMR2, SMPD3, SOX9, ATP8B1, CBLL1, FBRSL1,
LSM12, USP9X, TRAF6, ARRDC3, CSMD3, TBC1D22B, DOHH, RABEP1, NR3C1, EVI5, SLC12A6, KCMF1, SHC3, RASSF8, PHC3, ATXN7L1, EPS15, ARHGAP35, TMEM184A, GJC1, ZFP36L1, MBNL1, PANK3, CAPN2, COQ10B,
PCBP2, DNAJB9, TMEM182, ZNF423, KATNBL1, ROBO2, ZNF81, DNAJC6, ZNF26, PDIA6, LINC02860, MATN2, RBFOX1, TMEM87A, EPAS1, BET1, ZNF275, HIVEP2, ZSWIM4, FOXA2, SPAG9, ADRB1, FIGN, MMP24, MEF2A,
SLC2A1, MMD, GALNT1, MARCHF1, PRTG, VCL, CIMAP3, RBM24, MDGA1, OTUD7B, HOXA3, GSE1, KLF3, RLIM, CDON, SAMD4A, ADAMTSL1, PHC1, ZNRF1, WNK3, MYLK4, TLK1, ASCL1, ZNF362, FGFR1,
FAM220A, RUNX1, MYCBP, DPP10, CCNG2, MEF2C, DCAF8, BCAP29, NRARP, DNAJC16, EPB41L1, TMEM192, WDR37, PPP1R12A, CUX1, TSHZ2, STAG3L4, KPNA6, FOXP1, SH3BGRL2, CALD1, LDLRAD2, YTHDC1, ELAPOR2, KATNIP,
ARHGEF12, ANKRD45, HSPE1-MOB4, MOB4, WNT5A, PGRMC2, MAF, SPRYD7, CCDC141, PEA15, CCDC152, DNAJC5, L2HGDH, ABCC9, ACVR1C, ZFP30, RPS6KA3, LYPD6, ZBTB18, PARP8, ZNF518A, SOS1, TRPS1, CPEB3, DTWD2,
EIF4E, XPO4, GRSF1, RPGRIP1L, LIF, COL4A4, DOK6, PPP3CA, CNBP, E2F7, BCL11B, NR4A3, RREB1, VASH2, CPEB4, BMPR1B, KCNN3, CREB1, TNRC6C, SMC1A, EIF5, ZBTB43, ENTPD1, RRP15, GARRE1,
RAD23B, MLLT6, EXOC5, PURB, ITGB8, NSD1, RNF8, TENT4B, FBXO33, C11orf87, SOCS4, RBM33, NFIA, TSPAN14, INO80D, ATRNL1, RAB11A, RABL3, APBB2, PALM2AKAP2, ENAH, PHIP, ULK2, FBXO45, BACH2,
FUT9, ST8SIA3, ANKRD12, CELF2, TCAF1
